GO term: acetyl-CoA carboxylase complex
Species: Pseudomonas aeruginosa PAO1
Database: Gene Ontology annotations
Description: A protein complex that catalyzes the first step in long-chain fatty acid biosynthesis. For example, in E. coli the complex is heterohexameric and composed of biotin carbonyl carrier protein, biotin carboxylase and the acetate CoA-transferase complex.
Identifier: GO:0009317
Synonyms: ACCase complex
Parent terms: is a catalytic complex; part of cytoplasm
Child terms with annotated genes: acetate CoA-transferase complex (1)
Aspect: cellular component
Evidence codes: IBA biological aspect of ancestor; IEA electronic annotation

Genes annotated directly (4):
- accD (acetyl-CoA carboxylase carboxyltransferase subunit beta): part of, IEA
- accA (acetyl-CoA carboxylase carboxyltransferase subunit alpha): part of, IEA; IBA
- PA0493 (acetyl-CoA carboxylase biotin carboxyl carrier protein subunit): part of, IEA
- accB (acetyl-CoA carboxylase biotin carboxyl carrier protein subunit): part of, IEA
